Organism: Homo sapiens
Source: Harmonizome dataset GO Biological Process Annotations 2023
Set type: biological process
Association: gene-biological process associations from curated gene annotations
Measurement: association by literature curation

Genes (16):
ADORA2B ADRB1 ADRB2 ADRB3 AGTR2 BDKRB2 CPS1 F2RL1 GPER1 INS KLF2 KNG1 NOS1 NOS3 SOD1 SOD2

Gene set: vasodilation
An increase in the internal diameter of blood vessels, especially arterioles or capillaries, usually resulting in a decrease in blood pressure. (Gene Ontology, GO_0042311)
Link: http://amigo.geneontology.org/amigo/term/GO_0042311
